GPRIN1 (Homo sapiens): relations recorded in MSigDB transcription factor motif sets

GPRIN1 has its expression controlled by REST; ZEB1.